Signature: Pancreas_Zhao07_52genes
Species: Homo sapiens
Database: GeneSigDB
Description: Table 2. MDR related genes of pancreatic cancer cell (fold>3) *mean fold change in paired cell lines of resistance/sensitive signal. Negative value means down-regulation. ‘---’  data not shown for gene symbol of the transcripts.  Prediction strength: ability for prediction of chemosensitivity calculated by SVM. ‘?’ means not predictable of chemosensitivity in SVM analysis.
Tissue: Pancreas
Study organism: Human
Platform: affy_U133Plus2
Source paper: PMID 18028764, Table21

Genes (38):
C6orf141, CARD14, CFTR, CR2, EFNB2, EPB41L3, EPHA4, FDCSP, GPC4, H19, HPRT1, ICAM2, IL7, L3MBTL4, MECOM, METTL4, MYH4, NPTX2, PCSK5, PDE3B, PLA2G4A, PLXDC2, PRDX4, PRR29, PTGS2,
RAI14, RBMS3, RTN1, SNAP29, SSBP2, ST6GALNAC2, TIMM21, TNFRSF11A, TNKS2, TSPAN7, UNC13D, VGLL1, WDR33
